Gene set: MLLT6
Species: Homo sapiens
Database: Enrichr library BioPlex 2017
Set type: proteins that physically interact with the named protein or belong to its complex
Resource: http://bioplex.hms.harvard.edu/

Genes (23):
- ATF2 (activating transcription factor 2)
- ATF7 (activating transcription factor 7)
- CARS1 (cysteinyl-tRNA synthetase 1)
- CEBPG (CCAAT enhancer binding protein gamma)
- CREB5 (cAMP responsive element binding protein 5)
- DOT1L (DOT1 like histone lysine methyltransferase)
- EEA1 (early endosome antigen 1)
- EEF1A2 (eukaryotic translation elongation factor 1 alpha 2)
- EEF1B2 (eukaryotic translation elongation factor 1 beta 2)
- EEF1D (eukaryotic translation elongation factor 1 delta)
- GCC2 (GRIP and coiled-coil domain containing 2)
- GULP1 (GULP PTB domain containing engulfment adaptor 1)
- IQSEC1 (IQ motif and Sec7 domain ArfGEF 1)
- JUN (Jun proto-oncogene, AP-1 transcription factor subunit)
- JUND (JunD proto-oncogene, AP-1 transcription factor subunit)
- MID1 (midline 1)
- MLLT10 (MLLT10 histone lysine methyltransferase DOT1L cofactor)
- MLLT3 (MLLT3 super elongation complex subunit)
- NEFM (neurofilament medium chain)
- RGPD8 (RANBP2 like and GRIP domain containing 8)
- SGO1 (shugoshin 1)
- VARS1 (valyl-tRNA synthetase 1)
- ZC3H10 (zinc finger CCCH-type containing 10)
